BTN2A1 (Homo sapiens): relations recorded in curated interaction databases

BTN2A1 interacts with ACVR2A (BioGRID) [PMID 33961781]; AKAP17A (HPRD) [PMID 16189514]; APEX2 (HPRD) [PMID 16189514]; ATP13A1 (BioGRID) [PMID 33961781]; ATP2A3 (IntAct/BioGRID) [PMID 26186194, 28514442, 33961781]; BLZF1 (IntAct/BioGRID) [PMID 26186194, 28514442, 33961781]; BTN2A2 (IntAct/BioGRID) [PMID 26186194, 28514442, 33961781]; CANX (BioGRID) [PMID 35271311]; CBY2 (HPRD) [PMID 16189514]; CCDC33 (HPRD) [PMID 16189514]; CD1B (IntAct/BioGRID) [PMID 28514442, 33961781]; CDKAL1 (BioGRID) [PMID 33961781]; CFTR (IntAct) [PMID 36012204]; CLDN19 (IntAct/BioGRID) [PMID 32296183]; CLEC1B (HPRD) [PMID 16189514]; CTXN3 (IntAct/BioGRID) [PMID 32296183]; DAGLB (BioGRID) [PMID 26186194]; DCTN5 (HPRD) [PMID 16189514]; DENND6A (IntAct/BioGRID) [PMID 26186194, 28514442, 33961781]; DIP2A (BioGRID) [PMID 26186194]; EDDM3B (BioGRID) [PMID 33961781]; ELOA (HPRD) [PMID 16189514]; ENTREP3 (BioGRID) [PMID 26186194]; ESYT1 (BioGRID) [PMID 26186194]; EWSR1 (HPRD) [PMID 16189514].
BTN2A1 interacts with EZH2 (HPRD) [PMID 16169070]; FAM107A (HPRD) [PMID 16189514]; FAM171A2 (IntAct/BioGRID) [PMID 26186194, 28514442, 33961781]; FBXO2 (BioGRID) [PMID 33961781]; FMN2 (IntAct/BioGRID) [PMID 26186194, 28514442, 33961781]; GCC1 (HPRD) [PMID 16189514]; GPKOW (HPRD) [PMID 16189514]; HLA-DPA1 (IntAct/BioGRID) [PMID 26186194, 28514442, 33961781]; HMGCR (BioGRID) [PMID 26186194]; HNF1A (BIND) [PMID 14988562]; HNF4A (BIND) [PMID 14988562]; HTR3A (BioGRID) [PMID 33961781]; ITFG2 (IntAct/BioGRID) [PMID 26186194, 28514442, 33961781]; JAK1 (BioGRID) [PMID 33961781]; JUNB (HPRD) [PMID 16189514]; KAT7 (HPRD) [PMID 16189514]; KPTN (IntAct/BioGRID) [PMID 26186194, 28514442]; LRSAM1 (HPRD) [PMID 16169070]; LZTS2 (HPRD) [PMID 16189514]; MAD1L1 (HPRD) [PMID 16189514]; MAL (IntAct/BioGRID) [PMID 32296183]; MARCHF7 (BioGRID) [PMID 26186194]; MAX (BIND) [PMID 12808131]; MBIP (HPRD) [PMID 16189514]; MCM10 (HPRD) [PMID 16189514].
BTN2A1 interacts with MT-ND1 (IntAct/BioGRID) [PMID 26186194, 28514442, 33961781]; MYC (BIND) [PMID 12808131]; MYOF (BioGRID) [PMID 33961781]; NSG1 (IntAct/BioGRID) [PMID 32296183]; OCRL (BioGRID) [PMID 26186194]; OSBP (IntAct/BioGRID) [PMID 26186194, 28514442, 33961781]; OSMR (BioGRID) [PMID 33961781]; PDZD8 (IntAct/BioGRID) [PMID 26186194, 28514442, 33961781]; PIK3R3 (BioGRID) [PMID 26186194]; PLCB1 (IntAct/BioGRID) [PMID 26186194, 28514442, 33961781]; PLEKHG4 (BioGRID) [PMID 26186194]; PLK1 (HPRD) [PMID 12852856]; PLPP6 (IntAct/BioGRID) [PMID 32296183]; POR (BioGRID) [PMID 26186194]; POTEF (IntAct/BioGRID) [PMID 26186194, 28514442, 33961781]; PPP2R2D (BioGRID) [PMID 33961781]; PRC1 (BioGRID) [PMID 31586073]; PTCH1 (IntAct/BioGRID) [PMID 28514442, 33961781]; PTPRF (BioGRID) [PMID 33961781]; RAB3GAP1 (IntAct/BioGRID) [PMID 26186194, 28514442, 33961781]; RAMP3 (BioGRID) [PMID 33961781]; RCOR3 (HPRD) [PMID 16189514]; RGS2 (HPRD) [PMID 16189514]; RHBDF2 (BioGRID) [PMID 33961781]; RIBC2 (HPRD) [PMID 16189514].
BTN2A1 interacts with SGPL1 (IntAct/BioGRID) [PMID 26186194, 28514442, 33961781]; SH3BP5L (HPRD) [PMID 16189514]; SLC25A14 (BioGRID) [PMID 26186194, 33961781]; SLC25A30 (IntAct/BioGRID) [PMID 26186194, 28514442, 33961781]; SLC6A14 (HPRD) [PMID 16189514]; STRIT1 (IntAct) [PMID 32296183]; SYT17 (HPRD) [PMID 16189514]; TGOLN2 (BioGRID) [PMID 35696571]; TMEM214 (BioGRID) [PMID 26186194]; TMPRSS4 (BioGRID) [PMID 34709727]; TMX1 (BioGRID) [PMID 33961781]; TMX4 (IntAct/BioGRID) [PMID 26186194, 28514442, 33961781]; TNFRSF10A (BioGRID) [PMID 33961781]; TNNT1 (HPRD) [PMID 16189514]; TSPYL4 (HPRD) [PMID 16189514]; TYW1 (IntAct/BioGRID) [PMID 26186194, 28514442, 33961781]; UPK3BL1 (IntAct/BioGRID) [PMID 26186194, 28514442, 33961781]; UTP14A (HPRD) [PMID 16189514]; VIRMA (BioGRID) [PMID 29507755]; YJU2B (HPRD) [PMID 16189514]; ZFC3H1 (HPRD) [PMID 16189514]; ZFHX3 (HPRD) [PMID 16189514]; ZNF250 (HPRD) [PMID 16189514]; ZNF426 (HPRD) [PMID 16189514]; ZNF646 (HPRD) [PMID 16189514].
BTN2A1 interacts with ZNRF4 (IntAct/BioGRID) [PMID 28514442].